Organism: Rattus norvegicus
Source: miEAA, GO Annotations indirect mature

microRNAs (6):
- rno-miR-23a-3p
- rno-miR-1-3p
- rno-miR-181d-3p
- rno-let-7a-5p
- rno-miR-27a-3p
- rno-miR-30c-5p

microRNA set: titin binding (GO:0031432)
